Relations of Homo sapiens DAB2IP in MSigDB transcription factor motif sets, through Pathway Commons

DAB2IP has its expression controlled by AR; DBP; ELK1; ETS1; ETS2; FOXF2; HNF4A; LEF1; MAZ; MTF1; MYOD1; NKX2-1; PAX4; RUNX1; SOX9; TFCP2; TP53.